Organism: Mus musculus
Source: MSigDB 2026.2.Mm, Mammalian Phenotype Ontology

Members (79):
Adam19, Ank1, Ano5, Atp2a1, B9d2, Barx2, Cacna1s, Capn3, Chat, Chrng, Chtop, Clip3, Col13a1, Col6a1, Des, Dmd, Dnajb4, Dnase2a, Dock1, Ecel1, Ednrb, Efemp2, Fbn1, Fgf10, Fgfrl1,
Flnc, Foxh1, Frem1, Frem2, Fuz, Gab1, Gata4, Hadha, Hlx, Hoxb4, Ighmbp2, Ilf3, Itga7, Kbtbd13, Kif7, Kl, Klhl41, Large1, Lmna, Lmnb1, Lox, Lrp1, Met, Mnx1, Morc2a,
Musk, Mycbp2, Myh10, Myog, Myt1, Nmnat2, Nrg1, Pax3, Pax7, Pbx1, Pdgfra, Pls3, Robo4, Ryr1, Sgcg, Sh3pxd2a, Six1, Slit3, Snap25, Sox7, Ssr2, Stac3, Tgfb1, Tnnt3, Ttn,
Wdr35, Wt1, Zfpm2, Zmynd11

Set: MP_ABNORMAL_DIAPHRAGM_MORPHOLOGY
any structural anomaly of the thin musculomebranous barrier that separates the abdominal and thoracic cavities; these muscles often used for breathing control
Exact source: MP:0002279
